Set: resident
Species: Homo sapiens
Database: Harmonizome dataset GeneRIF Biological Term Annotations
Set type: biological term
Association: gene-biological term associations from literature-supported statements describing functions of genes
Measurement: association by literature curation

Genes (81):
- AKAP8L (A-kinase anchoring protein 8 like)
- ANK3 (ankyrin 3)
- APOA1 (apolipoprotein A1)
- CAPNS2 (calpain small subunit 2)
- CCL2 (C-C motif chemokine ligand 2)
- CCL26 (C-C motif chemokine ligand 26)
- CCL5 (C-C motif chemokine ligand 5)
- CCN3 (cellular communication network factor 3)
- CCND1 (cyclin D1)
- CCR5 (C-C motif chemokine receptor 5)
- CD151 (CD151 molecule (Raph blood group))
- CD163 (CD163 molecule)
- CD40LG (CD40 ligand)
- CD47 (CD47 molecule)
- CD9 (CD9 molecule)
- CFTR (CF transmembrane conductance regulator)
- CLN3 (CLN3 lysosomal/endosomal transmembrane protein, battenin)
- CLN6 (CLN6 transmembrane ER protein)
- CNR1 (cannabinoid receptor 1)
- COG1 (component of oligomeric golgi complex 1)
- COMMD5 (COMM domain containing 5)
- CX3CR1 (C-X3-C motif chemokine receptor 1)
- CXCL10 (C-X-C motif chemokine ligand 10)
- CXCL12 (C-X-C motif chemokine ligand 12)
- CXCL2 (C-X-C motif chemokine ligand 2)
- CXCL5 (C-X-C motif chemokine ligand 5)
- CXCR3 (C-X-C motif chemokine receptor 3)
- CXCR4 (C-X-C motif chemokine receptor 4)
- DEFB103B (defensin beta 103B)
- EGR2 (early growth response 2)
- EIF2AK3 (eukaryotic translation initiation factor 2 alpha kinase 3)
- ERAP1 (endoplasmic reticulum aminopeptidase 1)
- ERAP2 (endoplasmic reticulum aminopeptidase 2)
- ERP29 (endoplasmic reticulum protein 29)
- F2RL1 (F2R like trypsin receptor 1)
- FGF2 (fibroblast growth factor 2)
- FKBP10 (FKBP prolyl isomerase 10)
- FLNA (filamin A)
- FMR1 (fragile X messenger ribonucleoprotein 1)
- FPR2 (formyl peptide receptor 2)
- FTO (FTO alpha-ketoglutarate dependent dioxygenase)
- GSK3B (glycogen synthase kinase 3 beta)
- HDAC4 (histone deacetylase 4)
- HMGB1 (high mobility group box 1)
- HMOX1 (heme oxygenase 1)
- HSPA1A (heat shock protein family A (Hsp70) member 1A)
- HTRA1 (HtrA serine peptidase 1)
- IL10 (interleukin 10)
- IL15 (interleukin 15)
- IL17A (interleukin 17A)
- IL17F (interleukin 17F)
- IL2 (interleukin 2)
- IL7R (interleukin 7 receptor)
- ITGAE (integrin subunit alpha E)
- KCNJ2 (potassium inwardly rectifying channel subfamily J member 2)
- LRG1 (leucine rich alpha-2-glycoprotein 1)
- MMP12 (matrix metallopeptidase 12)
- MTOR (mechanistic target of rapamycin kinase)
- MYC (MYC proto-oncogene, bHLH transcription factor)
- NES (nestin)
- PARG (poly(ADP-ribose) glycohydrolase)
- PLA2G4A (phospholipase A2 group IVA)
- POSTN (periostin)
- RNF43 (ring finger protein 43)
- RTN4 (reticulon 4)
- S100A8 (S100 calcium binding protein A8)
- SARAF (store-operated calcium entry associated regulatory factor)
- SELPLG (selectin P ligand)
- SFTPA2 (surfactant protein A2)
- SIGLEC1 (sialic acid binding Ig like lectin 1)
- SLC22A4 (solute carrier family 22 member 4)
- SREBF1 (sterol regulatory element binding transcription factor 1)
- TFG (trafficking from ER to golgi regulator)
- TGFB1 (transforming growth factor beta 1)
- TLR2 (toll like receptor 2)
- TNFSF10 (TNF superfamily member 10)
- TNFSF13B (TNF superfamily member 13b)
- TRA (T cell receptor alpha locus)
- TREM2 (triggering receptor expressed on myeloid cells 2)
- TRG (T cell receptor gamma locus)
- TSC1 (TSC complex subunit 1)
